Organism: Homo sapiens
Source: miEAA, miRTarBase mature

microRNAs (17):
hsa-miR-210-3p, hsa-miR-425-5p, hsa-miR-3911, hsa-miR-147a, hsa-miR-3650, hsa-miR-128-3p, hsa-miR-644a, hsa-miR-642b-3p, hsa-miR-216a-3p, hsa-miR-6818-5p, hsa-miR-5087, hsa-miR-3681-3p, hsa-miR-574-5p, hsa-miR-5010-3p, hsa-miR-642a-3p, hsa-miR-203a-5p, hsa-miR-6867-5p

microRNA set: SSX2B
